# zonula adherens

Organism: Macaca mulatta
Source: Gene Ontology annotations
Aspect: cellular component
Evidence codes: IBA biological aspect of ancestor; IEA electronic annotation; ISS sequence or structural similarity

A cell-cell adherens junction which forms a continuous belt near the apex of epithelial cells.

Genes annotated directly (3):
- VCL (vinculin): located in, ISS
- ACTN1 (actinin alpha 1): located in, ISS
- PLEKHA7 (pleckstrin homology domain containing A7): is active in, IBA

Genes annotated directly: located in, IEA (4):
KIFC3, CTNNA1, CAMSAP3, NECTIN2

Identifier: GO:0005915
Synonyms: adhesion belt; belt desmosome; intermediate junction; zonula adhaerens
Parent terms: is a adherens junction; part of apical junction complex
